Transcription factor: Ascl1 (achaete-scute family bHLH transcription factor 1)
Organism: Mus musculus
Source: UniBind robust binding sites (part 3 of 6)
Method: ChIP-seq peaks with a well-placed motif match, within 1000 bases of a transcription start site; from most of the collection's experiments

Genes with a site, most supported first, continued:
Washc4, 1500009L16Rik, Nuak1, Gm47962, Polr3b, ENSMUSG00000097309, ENSMUSG00000089451, Ric8b, Cry1, Abtb3, Fbxo7, ENSMUSG00000097692, Syn3, Hsp90b1, Ttc41, ENSMUSG00000092686, Ascl1, Chpt1, Arl1, Gm4925, Utp20, Gas2l3, Scyl2, 1500026H17Rik, Ikbip,
Apaf1, Slc25a3, Lta4h, Ntn4, Usp44, Gm16155, Mir7211, Cep83, Cep83os, Gm48874, ENSMUSG00000112316, Btg1, Poc1b, Galnt4, Gm48768, Gm48085, ENSMUSG00000112069, Gm15664, Ccdc59, Mettl25, Lin7a, Ppp1r12a, ENSMUSG00000105768, Zdhhc17, Gm17849,
Nap1l1, Phlda1, ENSMUSG00000112430, Atxn7l3b, ENSMUSG00000097185, Trhde, ENSMUSG00000084865, Thap2, Zfc3h1, Lgr5, Gm31593, Best3, Yeats4, Gm48772, Cpsf6, Mdm2, Gm47480, Grip1os3, Irak3, ENSMUSG00000088924, ENSMUSG00000112716, Gm48435, Gns, ENSMUSG00000111926, Avpr1a,
Usp15, ENSMUSG00000099088, Gm4129, Tafa2, Gm9111, Atp23, Tsfm, Os9, R3hdm2, Coxfa4l2, Prim1, Ptges3, Atp5f1b, Snord59a, ENSMUSG00000111947, Rbms2, Gls2, Spryd4, Timeless, Cs, Ankrd52, Rnf41, Myl6, Myl6b, Suox,
Dgka, Bloc1s1, Gm18755, Gm31793, Pla2g3, Selenom, ENSMUSG00000084310, Pes1, ENSMUSG00000084170, Sf3a1, Ccdc157, Ascc2, Thoc5, Gas2l1, Kremen1, Znrf3, Gm11962, Dbnl, Camk2b, H2az2, ENSMUSG00000086839, Purb, Adcy1, Igfbp3, Tns3,
Ddc, Vstm2a, Egfr, Plek, Cnrip1, Ppp3r1, Pno1, Dnaaf10, Spred2, Otx1, Tmem17, Commd1b, Cct4, Fam161a, ENSMUSG00000085665, Rel, Papolg, ENSMUSG00000084769, ENSMUSG00000032985, Vrk2, ENSMUSG00000068314, Cimip6, Psme4, Erlec1, Chac2,
Bod1, Cpeb4, Snrnp25, Rhbdf1, Efcab9, Fbxw11, Ranbp17, Pank3, Fbll1, Mat2b, Ccnjl, Pwwp2a, Ublcp1, Lsm11, Thg1l, Mir7239, Trim7, Cdk2ap1rt, Ifi47, ENSMUSG00000082116, Zfp62, Mgat1, ENSMUSG00000069890, Rnf130, Tbc1d9b,
Mrnip, Sqstm1, Gm26542, Hnrnph1, Zfp879, Zfp454, Zfp2, Zfp354a, Clk4, Msantd5l, Hnrnpab, Rmnd5b, Trappc2b, Sec24a, Sar1b, Gm39822, Cdkl3, Vdac1, Gm12209, Uqcrq, Acsl6, Lyrm7, Tnip1, Anxa6, Slc36a1,
Glra1, Mfap3, Fam114a2, Galnt10, Gm12249, Sh3bp5l, Or2t43, Cfap144, Trim11, 2310058D17Rik, Gjc2, Or2aa1, Rasd1, Pemt, 4930412M03Rik, Mief2, Mir5100, Shmt1, Tmem11, Natd1, Kcnj12, Usp22, Aldh3a2, Epn2, Trpv2,
ENSMUSG00000077457, Zfp286, Tvp23b, Map2k4, Zkscan6, Gas7, Usp43, ENSMUSG00000055134, Ntn1, Slc25a35, Per1, Cntrob, Trappc1, Gm22442, Dnah2, Tnfsf13, Kctd11, Slc16a13, Bcl6b, Gm21988, Rnasek, Gm12320, Gm12324, Pimreg, Xaf1,
Ggt6, Ankfy1, Or3a15-ps1, Rap1gap2, Pafah1b1, Mettl16, Mir6926, Sgsm2, Rpa1, Smyd4, Wdr81, Prpf8, Rilp, Crk, Ywhae, Liat1, Vps53, Dbil5, Gemin4, Gosr1, Coro6, Abhd15, Eral1, Traf4, Spag5,
Pigs, Slc13a2, Sarm1, Poldip2, Vma12, Ift20, Tnfaip1, Nlk, Nos2, Wsb1, ENSMUSG00000084969, Crlf3, Psmd11, Asic2, Rffl, Nle1, Mmp28, Heatr6, Mrm1, Znhit3, Usp32, Appbp2, Appbp2os, Tubd1, Rps6kb1,
Vmp1, Ptrh2, Cltc, Gdpd1, Gm11479, ENSMUSG00000095969, ENSMUSG00000098943, ENSMUSG00000105025, ENSMUSG00000098641, ENSMUSG00000104896, ENSMUSG00000098925, ENSMUSG00000105115, ENSMUSG00000108634, Hlf, Tom1l1, Utp18, Mbtd1, Nme2, Tob1, Wfikkn2, Lrrc59, Mrpl27, Eme1, Xylt2, Gm11542,
Sgca, Tac4, Slc35b1, Gm29477, Spop, ENSMUSG00000084856, Phospho1, Igf2bp1, Gm37179, Ube2z, Ttll6, Hoxb3, Npepps, Gm11592, Cisd3, Lasp1, Stac2, Mien1, Zpbp2, Cdc6, Rara, Top2a, Igfbp4, Smarce1, Krtap2-21,
Krtap2-4, Gm52961, Gm52963, Krtap31-3, Jup, Kat2a, Hspb9, Rab5c, Kcnh4, Ghdc, Stat5b, Stat5a, Naglu, Coasy, Psmc3ip, Retreg3, Tubg1, ENSMUSG00000092762, Ramp2, Coa3, Cntd1, Becn1, Psme3, Gm11618, Brca1,
Etv4, 4930417O22Rik, Hrob, Grn, Fam171a2, Fzd2, Spata32, Plekhm1, Gosr2, C130046K22Rik, Crhr1, Gm11622, Tlk2, ENSMUSG00000099681, Marchf10, Ace, Ddx42, Ccdc47, Snord104, Gm22711, ENSMUSG00000105884, Cep95, Ddx5, Nol11, Pitpnc1,
Prkca, Axin2, Amz2, ENSMUSG00000087393, ENSMUSG00000078251, Sstr2, 4932435O22Rik, Fdxr, Jpt1, Sumo2, Gga3, Mrps7, Grb2, Myo15b, Erln, Fbf1, Foxj1, Ube2o, Jmjd6, Mettl23, Gm11731, Gm11734, ENSMUSG00000054418, Tnrc6c, 6030468B19Rik,
Socs3, Cant1, ENSMUSG00000086306, Eif4a3, Mir1932, Chmp6, Aatk, Bahcc1, 0610009L18Rik, Actg1, Faap100, Arhgdia, ENSMUSG00000102881, Sirt7, Mir6936, Mafg, Fasn, Ccdc57, Slc16a3, Sectm1b, Ogfod3, Hexd, Wdr45b, Rab40b, Rab10,
Asxl2, 1110002L01Rik, Pomc, Hs1bp3, 5033421B08Rik, Nbas, Mir6387, Trib2, ENSMUSG00000097580, Atp6v1c2, Hpcal1, Gm49330, Asap2, Cpsf3, ENSMUSG00000062352, Ywhaq, Gm4419, Rrm2, Kidins220, ENSMUSG00000113774, 4933409F18Rik, Gm47860, Colec11, Rnaseh1, Trappc12,
Gm48080, Gm31508, Tmem18, Gm6993, Dld, Slc26a4, Gm48809, Prkar2b, Ccdc71l, Nampt, F730043M19Rik, Polr1f, Tspan13, Ube2frt, Bzw2, Ankmy2, Gm25438, Etv1, ENSMUSG00000113092, Mir1938, ENSMUSG00000112410, Gm48542, Prkd1, G2e3, Scfd1,
Strn3, Ap4s1, Heatr5a, Dtd2, Nubpl, Arhgap5, ENSMUSG00000064663, 1700031P21Rik, Akap6, Eapp, Mettl28, Srp54a, Ppp2r3c, Prorp, Psma6, Brms1l, Pax9, Sstr1, Clec14a, Fbxo33, Fancm, Gm47870, Lrr1, Mgat2, Rpl36al,
Dnaaf2, ENSMUSG00000099250, ENSMUSG00000105145, ENSMUSG00000105398, Arf6, ENSMUSG00000052673, Psma3, Arid4a, 3110056K07Rik, Timm9, 2700049A03Rik, Jkamp, Pcnx4, Ppm1a, Trmt5, Slc38a6, Sertad4b-ps, Kcnh5, Sgpp1, Syne2, Esr2, Mthfd1, Hspa2, 4930426I24Rik, Fut8,
ENSMUSG00000112150, Pals1, Atp6v1d, Eif2s1, Plekhh1, Vti1b, Zfyve26, Rad51b, 9430078K24Rik, ENSMUSG00000112545, Actn1, Gm47766, Exd2, Srsf5, ENSMUSG00000112880, Gm3693, Cox16, Med6, Map3k9, ENSMUSG00000113303, Gm47080, Zfyve1, Psen1, Papln, Numb,
Gm26571, Mideas, Isca2, Npc2, Dlst, Pgf, Gpatch2l, Zdhhc22, Ahsa1, Vipas39, ENSMUSG00000106561, Sptlc2, Snw1, Adck1, Gm5655, Nrxn3, Tshr, Gtf2a1, Sel1l, Spata7, 4930474N09Rik, 3300002A11Rik, Gm26839, 1700064M15Rik, Efcab11,
Tdp1, Gm10433, Gm48296, Calm1, Ppp4r3a, D130020L05Rik, Trip11, ENSMUSG00000093579, Cpsf2, Ndufb1, Lyset, Moap1, Gm20604, Cox8c, Prima1, Ifi27, Ppp4r4, Syne3, Tunar, D430019H16Rik, Bdkrb1, Atg2b, Gskip, Bcl11b, Ccnk,
Setd3, Ccdc85c, Cyp46a1, Eml1, Slc25a29, Mir667, Hsp90aa1, Gm26912, Tecpr2, Cinp, Ankrd9, ENSMUSG00000097081, Eif5, Mark3, 2810029C07Rik, Gm15996, 5033406O09Rik, Atp5mj, Kif26a, Tmem179, Mir6939, Pld4, Gm47474, Nudt14, Crip2,
Cdca7l, Sp4, Macc1, Klf6, Gm28465, Pitrm1, Pfkp, Wdr37, Gm48374, Rpl10a-ps2, Zmynd11, Ryr2, Lgals8, Edaradd, ENSMUSG00000065158, ENSMUSG00000084734, B230303A05Rik, Mplkip, Sugct, Trgv7, Stard3nl, Gm42683, Epdr1, ENSMUSG00000082396, Zkscan8,
H2bc13, H2ac13, H4c12, H2bc22, H2ac22, ENSMUSG00000106281, Mir1983, ENSMUSG00000104608, H2bc11, H2ac11, ENSMUSG00000105433, Abt1, H2bc9, ENSMUSG00000104771, ENSMUSG00000088030, ENSMUSG00000104997, H4c3, Hfe, Scgn, BC005537, Acot13, Tdp2, Mrs2, Nrsn1, ENSMUSG00000082236,
Uqcrfs1, Exoc2, ENSMUSG00000056257, A530084C06Rik, ENSMUSG00000087276, D930007J09Rik, Nqo2, Bphl, 4930447K03Rik, Slc22a23, Gm48770, ENSMUSG00000100760, Bloc1s5, Gm47400, ENSMUSG00000114662, Tmem14c, Elovl2, Phactr1, Tbc1d7, Nol7, Gm33489, Gm33630, Gm47781, ENSMUSG00000113492, Dtnbp1,
ENSMUSG00000089211, 5033430I15Rik, Cap2, ENSMUSG00000114752, ENSMUSG00000114959, Card19, Gm25394, ENSMUSG00000113718, Fbxw17, Gm32834, Sema4d, Diras2, Syk, Auh, Nfil3, Gm2762, Gm48548, Higd2a, Nop16, Cltb, Faf2, Gprin1, Sncb, Tspan17, Prelid1,
Mxd3, Mir6944, Tmed9, Caml, Ddx46, Pcbd2, Gm47071, Macroh2a1, Mir874, Klhl3, Ubqln1, Hnrnpk, Rmi1, ENSMUSG00000114437, Gm34672, Naa35, Tut7, ENSMUSG00000114354, Gm48396, Gm48488, Platr25, ENSMUSG00000096098, Mir3074-1, Mir24-1, Fancc,
ENSMUSG00000102282, Ercc6l2, Cdc14b, 1810034E14Rik, Cntnap3, Ptdss1, Mterf3, Rsl1, Zfp87, Gm26965, Zfp729a, ENSMUSG00000114923, Srd5a1, Nsun2, Ice1, Gm48000, Ndufs6, Mrpl36, Lpcat1, Tert, Tppp, Cep72, Exoc3, Gm3926, Gm48302,
Fam81b, Arb2a, ENSMUSG00000089827, ENSMUSG00000114554, 9330111N05Rik, Gm4211, ENSMUSG00000050334, Gm55122, Gm8447, Ccnh, Rasa1, Vcan, Acot12, 4833422C13Rik, Ankrd34b, Serinc5, Mtx3, Aggf1, F2r, F2rl2, Sv2c, Cert1, Gm48133, Gfm2, Nsa2,
Hexb, Ankra2, Utp15, Btf3, Gm9828, Ptcd2, Mrps27, Gm47158, Gtf2h2, Cdk7, Kdg4, Gm47007, Ppwd1, Cenpk, Zswim6, Elovl7, Depdc1b, ENSMUSG00000090358, Pde4d, ENSMUSG00000114307, Gm38397, Setd9-ps, Gm15287, Plpp1, Mtrex,
Dhx29, Cdc20b, Gzmk, Cspg4b, Ndufs4, Itga2, Gm10734, Isl1, Gm17509, Hmgcs1, Zbtb35, Gm8396, Abhd6, Pxk, Pdhb, Ptprg, Cadps, Gm48526, Psmd6, Il3ra, Ngly1, Oxsm, Rarb, Gm48162, Nr1d2,
Ube2e2, Gm48781, Saysd1, Kcnk5, ENSMUSG00000114937, Dnajc9, Usp54, ENSMUSG00000099966, Pofut4, Chchd1, ENSMUSG00000097577, Ndst2, Vcl, Comtd1, A430057M04Rik, 4930519K11Rik, Polr3a, Zmiz1, Gm47920, ENSMUSG00000114349, Arhgef3, Ccdc66, Erc2, Wnt5a, Selenok,
Tkt, Prkcd, Sfmbt1, Mustn1, Ncoa4, Gm23946, 1700024G13Rik, Gm17110, Gm49024, Grid1, Ccser2, Sh2d4b, Prxl2a, ENSMUSG00000114196, ENSMUSG00000089901, Ptger2, Gm49364, Txndc16, Gpr137c, Ero1a, Gm49123, Cnih1, Gm48933, Gmfb, Gm18811,
Mapk1ip1l, ENSMUSG00000114977, Atg14, Naa30, ENSMUSG00000114985, Arhgef40, Supt16, ENSMUSG00000097533, Mettl3, Trav4-3, Trdv1, Oxa1l, Slc7a7, Mrpl52, ENSMUSG00000096030, Lrp10, ENSMUSG00000115767, Prmt5, Acin1, 1700123O20Rik, Slc7a8, Bcl2l2, Gm20521, Gm49130, ENSMUSG00000093452,
Jph4, Carmil3, Tm9sf1, Gm49747, Gmpr2, Nedd8, Tinf2, Gm49067, Rabggta, Cbln3, Khnyn, Mphosph8, Btf3-ps18, Ift88, Micu2, ENSMUSG00000097303, Rcbtb1, Amer2, ENSMUSG00000115627, 1700109G14Rik, Spryd7, ENSMUSG00000102151, Rnaseh2b, Ints6, Mtmr9,
Gm48433, Zfp395, Gm48449, Nuggc, Clu, Ptk2b, Trim35, 1700001G11Rik, ENSMUSG00000114618, Adra1a, Ppp2r2a, Stc1, Mir6950, Rhobtb2, Ccar2, 9930012K11Rik, Sorbs3, ENSMUSG00000106195, Polr3d, Mir320, Nudt18, Rb1, Gm49131, ENSMUSG00000115002, Lrch1,
Kctd4, 1700108F19Rik, Akap11, Dgkh, ENSMUSG00000115637, Naa16, Kbtbd7, Wbp4, Elf1, Sugt1, Cnmd, Pcdh17, Gm7004, Diaph3, Gm49199, Pcdh9, Klhl1, ENSMUSG00000115821, Gm49237, Tbc1d4, Uchl3, Mycbp2, Spry2, Slitrk1, Slitrk5,
Gpc5, Gpr180, ENSMUSG00000115774, Sox21, Uggt2, Gm16835, ENSMUSG00000115146, Ubac2, ENSMUSG00000102112, Gm5089, Zic2, 2610035F20Rik, Pcca, Ggact, 4930594M22Rik, Selenop, Oxct1, ENSMUSG00000087221, Dab2, Lmbrd2, Skp2, Spef2, Dnajc21, Adamts12, Tars1,
Npr3, Gm5144, Sub1, Golph3, 1810049J17Rik, Pdzd2, ENSMUSG00000115204, Fbxl7, Otulinl, ENSMUSG00000115012, Dap, Mtdh, Matn2, Rpl30, ENSMUSG00000115685, Nipal2, Vps13b, Cox6c, Rgs22, Polr2k, Ankrd46, ENSMUSG00000105494, Zfp706, Gm26766, Grhl2,
Gm16136, Gm16137, ENSMUSG00000080408, ENSMUSG00000086125, Rrm2b, ENSMUSG00000115249, Ubr5, Atp6v1c1, Baalc, Cthrc1, Rims2, ENSMUSG00000097232, Eif3e, Emc2, Gm10373, Gm19303, Aard, Dscc1, Deptor, Mtbp, Mrpl13, Sntb1, Gm16006, Derl1, 9130401M01Rik,
Atad2, Ndufb9, Tatdn1, Sqle, Washc5, Nsmce2, Gm25628, Adcy8, Kcnq3, Gm27242, Sla, ENSMUSG00000116289, Zfat, Trappc9, Ago2, Dennd3, Rhpn1, Gsdmd, Naprt, Pycr3, BC024139, Exosc4, Sharpin, Maf1, Mroh1,
Kifc2, Zftraf1, Rpl8, ENSMUSG00000116413, Myh9, Eif3d, Tst, Mpst, Sstr3, Rac2, ENSMUSG00000116260, Elfn2, Card10, Cdc42ep1, Triobp, Gm10865, H1f0, Gm49544, Gcat, Micall1, Pick1, Gm49486, Maff, Tmem184b, Kcnj4,
Cby1, Fam227a, Gtpbp1, Pdgfb, Tab1, Grap2, Tnrc6b, Gm49512, Adsl, Mchr1, St13, Rbx1, Zc3h7b, Aco2, Phf5a, Polr3h, Pmm1, Xrcc6, Tnfrsf13c, Ndufa6, Mir3080, Poldip3, Rnu12, Cyb5r3, Gm49463,
Scube1, ENSMUSG00000115925, Samm50, Parvb, Rtl6, Nup50, Siral2, Gtse1, Gramd4, Mapk12, Sbf1, Ncaph2, Lmf2, Shank3, Rabl2, Syt10, Zcrb1, Pphln1, Nell2, Gm49173, Slc38a4, ENSMUSG00000087397, Slc48a1, Hdac7, Ccnt1,
ENSMUSG00000091050, Drc2, Wnt10b, Ddn, Prkag1, Tuba1c, Fmnl3, Faim2, ENSMUSG00000116250, Gm17349, Gpd1, Cers5, Gm49494, Atf1, Slc11a2, Csrnp2, Smagp, Slc4a8, Krt6a, Gm9918, Slc61a1, Espl1, Gm49479, Aaas, Gm36246,
Pcbp2, Tarbp2, Atf7, ENSMUSG00000052414, Gm4544, Atp5mc2, Mir688, Calcoco1, Smug1, Hnrnpa1, Nfe2, Zfp597, Crebbp, Srl, Hmox2, Glyr1, Ubn1, Sec14l5, Alg1, Eef2kmt, ENSMUSG00000008658, Abat, Gm49448, Dexi, ENSMUSG00000087384,
Prm1, Rmi2, Litaf, Snx29, Cpped1, Mrtfb, Pdxdc1, Cep20, Abcc1, Clxn, Cebpd, Gm18334, Pkp2, Top3b, Mapk1, Ccdc116, Ydjc, Snap29, Pi4ka, Lztr1, Thap7, Gm49785, Ccdc188, Cdc45, Ufd1,
B3gnt5, Klhl24, Yeats2, Map6d1, ENSMUSG00000116913, Eif2b5, Dvl3, Ap2m1, Abcf3, Gm15760, Vwa5b2, Gm49748, Psmd2, Eif4g1, Clcn2, Gm46544, Gm49750, 2510009E07Rik, Gm49607, Tmem41a, ENSMUSG00000116847, Gm15651, Dgkg, Dnajb11, Tbccd1,
Rfc4, ENSMUSG00000116733, St6gal1, Masp1, Gm45338, Mb21d2, Plaat1, Atp13a4, Cpn2, Atp13a3, Acap2, ENSMUSG00000116617, Apod, Pak2, Pigx, Cep19, Wdr53, Fbxo45, Fyttd1, Iqcg, Rpl35a, Osbpl11, Zfp148, 1700007L15Rik, Heg1,
Itgb5, E130310I04Rik, Slc49a4, Parp9, Dtx3l, Kpna1, ENSMUSG00000086324, Wdr5b, Fam162a, Mix23, Iqcb1, Eaf2, Fbxo40, Rabl3, Gtf2e1, Lrrc58, Poglut1, Tmem39a, Gm22500, Lsamp, Gap43, Drd3, Usf3, Gtpbp8, Btla,
Abhd10, Phldb2, Plcxd2, Cip2a, Dzip3, Ift57, Cd47, Gm49634, Nxpe3, Cep97, Zbtb11, Senp7, Tfg, Tbc1d23, Filip1l, Cmss1, Dcbld2, Nsun3, Epha3, Zfp654, Cggbp1, Gbe1, Robo1, Hspa13, Nrip1,
E330011O21Rik, Mrpl39, Gm6278, Adamts1, Usp16, Krtap13-1, Krtap11-1, Scaf4, Hunk, Urb1, Synj1, ENSMUSG00000087354, Paxbp1, 4931406G06Rik, Epcip, Gm49614, Gm37016, Olig1, Tmem50b, Dnajc28, Atp5po, ENSMUSG00000087190, Mrps6, Slc5a3, Gm49711,
ENSMUSG00000051297, Runx1, 1810053B23Rik, Cbr3, Morc3, ENSMUSG00000116927, Chaf1b, Hlcs, Sh3bgr, Mx1, Tmem242, Zdhhc14, Serac1, Gtf2h5, ENSMUSG00000058542, Dynlt1a, Qki, Gm24794, Afdn, Dact2, Gm34510, Fam120b, Psmb1, Riok2, Gm53028,
Zfp229, Zfp947, Zfp994, Zfp213, Gm53023, Flywch1, Gm16275, Kctd5, Pdpk1, Amdhd2, Atp6v0c, Ccnf, ENSMUSG00000095396, Bricd5, Mlst8, Zfp598, Noxo1, Gfer, Ndufb10, Spsb3, Nubp2, Mrps34, Eme2, Nme3, Cramp1,
Ift140, Clcn7, Baiap3, Ube2i, Cerox1, Mslnl, Haghl, Antkmt, Jmjd8, Stub1, Rhot2, Pigq, Capn15, 1700022N22Rik, Decr2, Fam234a, Gm20468, Kifc5b, Cuta, Ip6k3, Lemd2, Smim29, Nudt3, Anks1, Gm49874,
Rab44, BC004004, Pim1, Rnf8, ENSMUSG00000098374, ENSMUSG00000117376, Mdga1, ENSMUSG00000086534, Abcg1, Gm50102, Wdr4, Gm50103, Pknox1, ENSMUSG00000093323, U2af1, Gm49999, Hsf2bp, Rrp1b, Gm26549, Wiz, Cyp4f17, Cyp4f40, Gm50046, Zfp871, ENSMUSG00000091968,
Zfp799, Cyp4f14, Cyp4f41-ps, Zfp472, Zfp763, Zfp101, B3galt4, Rps18, Vps52, Gm50335, Gm20462, Prrt1, Zbtb12, Sapcd1, Ddah2, Gm20483, Tubb5, Nrm, Ppp1r18, 2310061I04Rik, ENSMUSG00000117011, Enpp5, Enpp4, Spats1, Aars2,
Nfkbie, Gm16172, 1600014C23Rik, F630040K05Rik, Mrps18a, Abcc10, Dnph1, Rrp36, Cnpy3, ENSMUSG00000096361, Tomm6, Nfya, Oard1, Gm49896, Gm45330, Tbc1d5, Zfp119a, Zfp959, Zfp119b, Ubxn6, A230051N06Rik, Uhrf1, Kdm4b, Safb2, Safb,
Ndufa11, Clpp, Alkbh7, Gtf2f1, ENSMUSG00000109739, Khsrp, Gpr108, Trip10, Nudt12, Man2a1, Tmem232, Twsg1, Ndufv2, Washc1, Ddx11, Ptprm, Akain1, ENSMUSG00000096988, ENSMUSG00000117053, Dlgap1, Myl12a, Gm49909, Smchd1, Wdr43, ENSMUSG00000117637,
Dpy30, Yipf4, Birc6, Ttc27, Gm26124, Strn, Cebpzos, Cebpz, Ndufaf7, Prkd3, Gm49984, Hnrnpll, Srsf7, Ttc39d, Dhx57, Morn2, Arhgef33, Gm10190, Map4k3, ENSMUSG00000054957, Tmem178, Pkdcc, Cox7a2l, ENSMUSG00000117611, ENSMUSG00000117446,
Thada, Plekhh2, Six2, Srbd1, Atp6v1e2, Kcnk12, Msh6, 4933400B14Rik, Bambi, Map3k8, 4833419F23Rik, Gm50096, Zfp438, Mpp7, Rock1, Snrpd1, Abhd3, 4930563E18Rik, Rbbp8, Gm50069, Cables1, Osbpl1a, Gm49970, Impact, ENSMUSG00000117536,
Ss18, Kctd1, Zfp397, Zfp35, Ino80c, Slc39a6, Elp2, Fhod3, ENSMUSG00000084537, ENSMUSG00000114306, Pik3c3, Rit2, Syt4, Slc25a46, ENSMUSG00000092124, Wdr33, Map3k2, Bin1, ENSMUSG00000097413, Camk4, ENSMUSG00000097710, Nrep, Gm10549, Gm10548, Fam13b,
Cdc25c, ENSMUSG00000097755, Egr1, ENSMUSG00000118380, Snhg4, Sting1, Gm41693, Hars1, Hars2, Gm19035, Gm10544, Pcdhb1, Pcdhb11, Pcdhb16, Pcdhgc4, Diaph1, Fchsd1, Rnf14, Gnpda1, Gm15333, Nr3c1, Yipf5, Prelid2, Pou4f3, Stk32a,
Gm38337, Ap3s1, Atg12, Commd10, ENSMUSG00000117588, ENSMUSG00000117765, Gm41720, Dtwd2, Gm16283, Hsd17b4, Srfbp1, Gm41724, Ppic, Cep120, Lmnb1, C330018D20Rik, Slc12a2, Fbn2, Isoc1, Chsy3, Dctn4, Rbm22, Synpo, Ndst1, Tcof1,
Arsi, Il17b, Adrb2, Gm9949, Fbxo38, Spink10, Txnl1, Wdr7, Onecut2, Fech, Nars1, Nedd4l, ENSMUSG00000114210, Gm50368, Zfp532, Lman1, Mc4r, Gm50165, Gnal, Mppe1, Afg3l2, Psmg2, Cep76, Cep192, 4930549G23Rik,
Ldlrad4, Rnmt, Mims1, Mbd2, Me2, Ska1, Cxxc1, Mbd1, Lipg, BC031181, Gm50313, Dym, Smad7, Zbtb7c, St8sia5, ENSMUSG00000073532, Ark2n, ENSMUSG00000056682, Haus1, Atp5f1a, Pstpip2, Epg5, Siglec15, Setbp1, Kcng2,
D330025C20Rik, Gm41790, Atp9b, Gm27239, Gm52988, Gm50413, Ptgr3, Gm37216, Cndp2, Dipk1c, ENSMUSG00000089760, Gm50386, Dok6, Cpt1a, Kmt5b, Chka, Ndufs8, Cdk2ap2, Tbc1d10c, Ppp1ca, Gm50230, Ankrd13d, Brms1, Klc2, ENSMUSG00000117710,
Catsper1, Eif1ad, Banf1, Sart1, ENSMUSG00000117959, Drap1, AI837181, Malat1, Neat1, Frmd8, Dpf2, Gm42067, Pola2, Mrpl49, Fau, Cdca5, Zfpl1, Snx15, Cdc42bpg, Men1, Sf1, ENSMUSG00000079467, Pygm, Nrxn2, Dnajc4,
Stip1, Macrod1, Otub1, Mark2, Spindoc, Mir6991, Stx5a, Tex54, Hnrnpul2, Ubxn1, Uqcc3, Ganab, Eef1g, Incenp, ENSMUSG00000118100, Gm50324, Fads1, Sdhaf2, Cpsf7, Tmem216, Vps37c, Prpf19, Zp1, Ms4a18, Ms4a6b,
Ms4a6d, Mrpl16, Fam111a, Zfp91, Lpxn, Gm44505, Cep78, C130060C02Rik, Foxb2, D030056L22Rik, Rorb, Zfand5, Gda, 1110059E24Rik, Abhd17b, Trpm3, C330002G04Rik, 2410080I02Rik, Tjp2, Pabir1, Pip5k1b, ENSMUSG00000117979, Kank1, Rfx3, Rcl1,
Jak2, Insl6, Plgrkt, Ric1, A930007I19Rik, Dkk1, Slc16a12, Kif20b, Mir1950, A330032B11Rik, Rbp4, ENSMUSG00000097740, Zdhhc16, Exosc1, Crtac1, Gm47938, Entpd7, Cutc, Cox15, Dnmbp, Gm50337, Gm26644, Mir6405, 1700039E22Rik, Mrpl43,
Twnk, Npm3, Gm15491, Oga, Gm50196, Nfkb2, Slc68a1, Taf5, Sh3pxd2a, Gsto1, ENSMUSG00000089004, Sorcs1, Xpnpep1, 1700054A03Rik, Gm30381, ENSMUSG00000118369, Mxi1, Gm16298, Shoc2, Bbip1, Adra2a, Gm32441, Ccdc186, Vwa2, Fhip2a,
B230217O12Rik, Slc18a2, Gm29261, Gm50440, ENSMUSG00000110210, Rab11fip2, ENSMUSG00000091378, ENSMUSG00000117790, Zfp950, Prpf18, Proser2, Pfkfb3, Gm37881, Pter, C1ql3, Gm37356, Stam, Stamos, ENSMUSG00000075525, Arl5b, Nsun6, Plxdc2, ENSMUSG00000098575, Enkur, Thnsl1,
Gpr158, Pdss1, ENSMUSG00000069136, Zmynd19, Nrarp, Tmem210, Lrrc26, Entpd2, Npdc1, Rabl6, ENSMUSG00000087612, Kcnt1, Ubac1, Pmpca, Entr1, Sec16a, 0610009E02Rik, Notch1, Gm20532, Mir126a, Mir126b, Dipk1b, Snora17, Med22, Rpl7a,
Gm23969, Surf2, Surf1, Sardh, Gtf3c5, Tsc1, Rapgef1, Coq4, Trub2, Gle1, Dync2i2, Zdhhc12, Tbc1d13, Kyat1, Phyhd1, Nup188, Dolk, Dolpp1, Cstad, ENSMUSG00000075416, Gm13442, Pomt1, ENSMUSG00000086216, Swi5, Gm37169,
Eeig1, ENSMUSG00000085087, Zbtb43, Pbx3, Gapvd1, Psmd5, Phf19, Ttll11, Zbtb6, Rabgap1, Gpr21, Nek6, Rpl35, Ppp6c, Zeb2, Gm13486, Rprm, Galnt13, Upp2, Wdsub1, Gm13572, ENSMUSG00000086603, Tbr1, ENSMUSG00000087702, Grb14,
Cobll1, ENSMUSG00000086881, Scn2a, Csrnp3, Scn7a, Cers6, Dhrs9, Lrp2, Fastkd1, Ssb, Ubr3, Erich2, Erich2os, Gad1, Gorasp2, Gm26558, Hat1, ENSMUSG00000064263, Itga6, Cdca7, Sp3os, Gpr155, ENSMUSG00000087176, Atf2, Atp5mc3,
Lnpk, ENSMUSG00000087205, ENSMUSG00000082152, ENSMUSG00000089015, Agps, Prkra, Cwc22, Cerkl, Itprid2, Dnajc10, Nup35, Tfpi, Med19, Tmx2, Gm28635, Clp1, Ube2l6, Slc43a1, Mtch2, Kbtbd4, Ndufs3, Ptpmt1, ENSMUSG00000091037, Celf1, Psmc3,
Gm13778, Madd, Nr1h3, Acp2, ENSMUSG00000086206, Ckap5, Ambra1, Gm9821, Creb3l1, ENSMUSG00000087018, Gm13807, Cd82, Ttc17, 2810002D19Rik, Rag1, Traf6, Gm13905, Commd9, ENSMUSG00000085110, Trim44, Fjx1, Pamr1, Cat, Gm13996, Nat10,
ENSMUSG00000087473, ENSMUSG00000077236, Tcp11l1, Prrg4, Pax6, Arl14ep, Bdnf, Fibin, Lpcat4, Emc4, Katnbl1, Emc7, Gm22676, Actc1, ENSMUSG00000086462, Gm25514, Spred1, Gm36979, Gpr176, Eif2ak4, ENSMUSG00000084802, Gm14137, Vps18, Dll4, Chp1,
Exd1, Oip5os1, Nusap1, Oip5, Mapkbp1, Ehd4, Gm52968, Cdan1, Ubr1, Tubgcp4, Zscan29, Map1a, Shf, ENSMUSG00000081219, Spata5l1, Shc4, Hdc, Sppl2a, Blvra, Stard7, ENSMUSG00000103957, Mrps5, Zfp661, Acoxl, Chchd5,
Gm14029, Stk35, Snrpb, Lzts3, Itpa, Ap5s1, Mavs, Cds2, Shld1, Mcm8, Trmt6, Crls1, Gm14104, Tmx4, Plcb1, Btbd3, Dstn, Polr3f, Dzank1, Rbbp9, Slc24a3, Crnkl1, Ralgapa2, 6430503K07Rik, Pax1dt,
Nxt1, Entpd6, Abhd12, Gins1, Nanp, Nsfl1c, Scrt2, Srxn1, Csnk2a1, ENSMUSG00000084935, Bcl2l1, Pdrg1, Plagl2, Pofut1, Asxl1, 2500004C02Rik, Efcab8, 1700003F12Rik, Rpl5-ps2, Raly, Itch, Pigu, Trp53inp2, Spag4, Rbm39,
Phf20, Epb41l1, Dlgap4, Gm14169, 4930405A21Rik, Myl9, Gm37790, Rab5if, Ndrg3, Rbl1, Ghrh, ENSMUSG00000077990, Snhg11, Ralgapb, Actr5, Ppp1r16b, Dhx35, Top1, Zhx3, Chd6, Gm45447, ENSMUSG00000082514, Oser1, ENSMUSG00000099632, Gdap1l1,
R3hdml, Ttpal, Pkig, Rims4, Ywhab, Tomm34, Sdc4, Pigt, Ube2c, ENSMUSG00000086453, Snx21, Zswim1, Zfp335, Zfp335os, Slc12a5, Ncoa5, ENSMUSG00000085274, Sulf2, ENSMUSG00000093063, Prex1, Arfgef2, Znfx1, Zfas1, Gm25878, ENSMUSG00000098430,
Kcnb1, 1110018N20Rik, Gm11476, ENSMUSG00000087684, Ptpn1, Ripor3, Gm14236, Gm52960, Nfatc2, Gm14260, Zfp217, ENSMUSG00000086970, Pfdn4, Gm16796, Dok5, Mims2, Rab22a, Ppp4r1l-ps, Vapb, Stx16, Npepl1, Ctsz, Atp5f1e, Prelid3b, Phactr3,
Psma7, Ss18l1, Mtg2, Rps21, Mir3091, Ogfr, Dido1, ENSMUSG00000085428, Ythdf1, Gmeb2, Zgpat, Arfrp1, Zbtb46, Samd10, Il7, Gm16685, Tpd52, Zbtb10, Gm16337, Zfand1, Mir124a-2, ENSMUSG00000082766, Hps3, Gm38324, ENSMUSG00000088115,
Fndc3b, Mecom, Skil, Cldn11, Actl6a, Ndufb5, Mrpl47, Ttc14, Dnajc19, Gm42695, Dcun1d1, ENSMUSG00000085655, Gm11548, Smim43, Ccna2, Bltp1, Intu, Plk4, Larp1b, Pgrmc2, D3Ertd751e, Sclt1, Pabpc4l, Noct, 4930577N17Rik,
Ndufc1, 5031434O11Rik, Cog6, Lhfpl6, Gm42901, Gm43804, Nhlrc3, Proser1, Frem2, Rfxap, Sertm1, P2ry12, Igsf10, Gm38186, P2ry1, ENSMUSG00000102564, Arhgef26, Miso1, Tiparp, 4931440P22Rik, Lxn, Mfsd1, Trim59, ENSMUSG00000090941, B3galnt1,
Serpini1, Pdcd10, Fstl5, Rapgef2, Gm24150, 6430573P05Rik, ENSMUSG00000102191, Ctso, Asic5, Plrg1, Gm10710, Tlr2, Mnd1, Glt28d2, Gm37240, ENSMUSG00000106508, Lrba, Cd1d1, Prcc, Mettl25b, Isg20l2, Crabp2, Nes, Bcan, Naxe,
Smg5, Gm37584, Rab25, ENSMUSG00000093390, Rit1, Msto1, Ash1l, Dap3, Mtx1, Mir92b, Adam15, Gm15417, Pmvk, Atp8b2, Ltap1, Ubap2l, Gm53012, Jtb, Gatad2b, ENSMUSG00000105350, Npr1, Chtop, S100a8, Them4, ENSMUSG00000105708,
Rfx5, ENSMUSG00000084846, Pip5k1a, Vps72, Sema6c, Gabpb2, Gm16740, Ensa, Adamtsl4, Tars2, Prpf3, Gm26594, H2ac20, ENSMUSG00000106431, H2bc21, H3c15, ENSMUSG00000095701, Hjv, Polr3gl, Rnf115, Polr3c, Acp6, Bcl9, Chd1l, Gm43075,
Prkab2, Zfp697, Wars2, 4930406D18Rik, Atp1a1, Tspan2, Tspan2os, Csde1, Nras, Syt6, Lrig2, ENSMUSG00000105659, Tafa3, St7l, Capza1, A630076J17Rik, Strip1, ENSMUSG00000078604, ENSMUSG00000106426, Gstm5, 4933431E20Rik, Gstm1, Sypl2, ENSMUSG00000105961, Gm43099,
Mybphl, Cfap276, Elapor1, Tmem167b, Taf13, Wdr47, Clcc1, Stxbp3, Prpf38b, Ntng1, Gm18163, Olfm3, Dbt, Slc72a1, ENSMUSG00000106125, Slc35a3, Agl, 4930455H04Rik, Plppr5, ENSMUSG00000097311, Mir137, ENSMUSG00000093000, ENSMUSG00000104178, Synpo2, Prss12,
ENSMUSG00000105784, ENSMUSG00000104960, Ugt8a, Mcub, Gm42663, Rpl34, Gm42997, Manba, Nfkb1, Lamtor3, Gm43689, 4930579F01Rik, Tspan5, Rap1gds1, Pkn2, 9530052C20Rik, Gm43646, Ccn1, ENSMUSG00000097183, Bcl10, Ctbs, ENSMUSG00000048652, ENSMUSG00000106515, Dnajb4, Nexn,
Miga1, Zzz3, Ak5, St6galnac5, 4930482G09Rik, St6galnac3, Gm43400, Ankrd13c, Srsf11, Lrrc40, Gm43362, Lrrc7, Wls, Tmem68, Tgs1, Lyn, Rps20, Gm24016, Plag1, Chchd7, Penk, ENSMUSG00000085996, Ubxn2b, Ca8, Ndufaf6,
Gm11827, Trp53inp1, Ccne2, Dpy19l4, Virma, Gem, Pdp1, 1700123M08Rik, Runx1t1, Tmem64, Nbn, Mmp16, Rmdn1, Ggh, Ccnc, Tstd3, Faxc, ENSMUSG00000107859, Gm11915, Bach2os, Lyrm2, Gabrr2, Rngtt, Gm11934, Cnr1,
ENSMUSG00000095588, Smim8, Gm12368, Ndufb6, Nfx1, Dcaf12, Myorg, Fam219a, Dnai1, Rpp25l, Stoml2, Tesk1, Cd72, Tpm2, ENSMUSG00000092675, Npr2, Spag8, Fam221b, Tmem8b, Or13c7b, Reck, Ccin, Clta, Gne, Tomm5,
Slc25a51, Shb, Gm12411, Gm12410, Ncbp1, Tstd2, Xpa, Nans, Tgfbr1, Stx17, Erp44, Invs, Tmeff1, Rnf20, Fsd1l, Tmem38b, Zfp462, Elp1, Abitram, Ctnnal1, Epb41l4b, Lpar1, Dnajc25, E130308A19Rik, Mup6,
Slc31a1, Fkbp15, Kif12, Whrn, Tnfsf15, Trim32, ENSMUSG00000088367, Tle1, C630043F03Rik, Rasef, ENSMUSG00000085034, ENSMUSG00000083224, Mpdz, Zdhhc21, Cer1, ENSMUSG00000096801, Cntln, Sh3gl2, Rraga, Acer2, Mllt3, Gm12631, Focad, Cdkn2a, Cdkn2b,
Tusc1, Mysm1, ENSMUSG00000086251, ENSMUSG00000085835, Fggy, Cyp2j13, Nfia, Patj, Kank4, Dock7, Raver2, Jak1, Dynlt5, Mier1, Dnai4, Slc35d1, Oma1, Dab1, Plpp3, Gm12731, Ttc22, Gm12746, Tmem59, Tceanc2, Glis1,
ENSMUSG00000092723, Lrp8os2, Zyg11b, Tut4, Cc2d1b, Gm12743, Rab3b, Mir761, Calr4, Eps15, Ttc39aos1, Ttc39a, 9630013D21Rik, Cdkn2c, Faf1, Stil, Efcab14, Atpaf1, Mob3c, Gm12951, C530005A16Rik, Nasp, Prdx1, Ptch2, Plk3,
Rnf220, ENSMUSG00000087807, Slc6a9, Gm17114, Ipo13, Kdm4a, Med8, Szt2, Cdc20, Or10ak8, Ccdc30, Rimkla, Foxj3, Hivep3, Cited4, Nfyc, Rims3, Zfp69, Gm12890, Ppt1, Ppie, Pabpc4, Mir6398, Rragc, Gm12905
